# brain-derived neurotrophic factor receptor signaling pathway

Organism: Homo sapiens
Source: Gene Ontology annotations
Aspect: biological process
Evidence codes: IEA electronic annotation; IMP mutant phenotype; ISS sequence or structural similarity; TAS traceable author statement

The series of molecular signals generated as a consequence of a brain-derived neurotrophic factor receptor binding to one of its physiological ligands.

Genes annotated directly (4):
- BDNF (brain derived neurotrophic factor): involved in, TAS (part of collateral sprouting; occurs in retina) PMID:19036963
- RAPGEF2 (Rap guanine nucleotide exchange factor 2): involved in, ISS
- NFATC4 (nuclear factor of activated T cells 4): involved in, ISS; IEA
- NTRK2 (neurotrophic receptor tyrosine kinase 2): involved in, IMP PMID:15494731; TAS (part of collateral sprouting; occurs in retina) PMID:19036963; IEA

Identifier: GO:0031547
Synonyms: BDNF receptor signaling pathway; BDNF signalling pathway; brain-derived neurotrophic factor receptor signalling pathway
Parent terms: is a cell surface receptor protein tyrosine kinase signaling pathway
